cell growth mode switching, monopolar to bipolar
Aspergillus nidulans FGSC A4, Gene Ontology annotations

The process in which a cell switches from monopolar cell growth to bipolar cell growth.

Identifier: GO:0051523
Parent terms: is a establishment of bipolar cell polarity; is a regulation of direction of cell growth
Aspect: biological process
Evidence codes: IEA electronic annotation

Genes annotated directly (1):
- kin1 (protein kin1): involved in, IEA
